Organism: Mus musculus
Source: Mouse Genome Informatics, Mammalian Phenotype annotations of single-gene genotypes

Genes whose perturbation gives this phenotype (2):
- Bdnf (brain derived neurotrophic factor): Bdnf<tm1Jae>/Bdnf<tm1Jae> PMID:8139657; Bdnf<tm1Lfr>/Bdnf<tm1Lfr> PMID:8137432
- Ntf3 (neurotrophin 3): Ntf3<tm1Jae>/Ntf3<tm1Jae> PMID:7514502; Ntf3<tm1Lfr>/Ntf3<tm1Lfr> PMID:8208292

Phenotype: small mesencephalic trigeminal nucleus
reduced size of the group of sensory neurons residing in a long, narrow plate in the midbrain; axons pass with the trigeminal nerve
Identifier: MP:0000907
Parent terms: is a abnormal trigeminal V mesencephalic nucleus morphology
